Set: Glaucoma congenital
Species: Homo sapiens
Database: Enrichr library Rare Diseases GeneRIF ARCHS4 Predictions
Set type: genes associated with a disease
Resource: https://www.ncbi.nlm.nih.gov/gene/about-generif

Genes (200):
ABL1, ACTN1, ACTN4, ADAM9, ADAMTS2, ADGRA2, AFAP1, ALCAM, AMOTL1, ANXA5, APLP2, APP, ARHGAP31, ARHGEF17, ATP2B4, BCAR1, BMP1, CALD1, CALU, CAPN2, CAVIN1, CCDC80, CCN2, CCND1, CD151,
CD248, CD59, CD81, CDC42BPB, CDC42EP1, CDH11, CHPF, CHPF2, CKAP4, CLIC4, CLMP, CNOT12, COL12A1, COL16A1, COL1A1, COL1A2, COL4A2, COL5A1, COL5A2, COL6A1, COL6A2, COL6A3, COPZ2, CREB3L1, CRIM1,
CRTAP, CTHRC1, CTNNA1, CTNND1, CYFIP1, CYTH3, DAG1, DDR2, DOCK1, ECE1, EFEMP1, EFEMP2, EHD2, EMILIN1, EMP1, EPAS1, EVC, EXT1, EXT2, FAM114A1, FBLN2, FBN1, FERMT2, FKBP10, FKBP9,
FLNA, FN1, FNDC3B, FRMD6, FSTL1, GAS6, GNG12, GNS, GPC1, GPR107, HDLBP, HEG1, HSPG2, HTRA1, IGFBP4, IGFBP7, IL6ST, ITGAV, ITGB1, ITGB5, ITGBL1, JCAD, KANK2, KIF13A, KIF1C,
KIRREL1, LAMA4, LAMB1, LAMB2, LAMC1, LAMP1, LATS2, LIMA1, LMNA, LMO7, LOX, LOXL1, LOXL2, LRP1, LTBP1, LTBP2, MAP4, MARVELD1, MMP14, MMP2, MRC2, MRGPRF, MXRA7, MXRA8, MYH9,
MYL9, MYO1B, MYO1C, MYOF, NDST1, NFE2L1, NIBAN2, NID1, NOTCH2, NTN4, OSMR, PALLD, PALM2AKAP2, PARVA, PCDHGB5, PCOLCE, PDGFRB, PLOD1, PLXNB2, POFUT2, PRRX1, PTK7, PTPRK, PTPRM, PVR,
PXDC1, PXDN, RAB11FIP5, RAI14, RCN3, RECK, RHBDF1, RPS6KA2, RRAS, RRBP1, SAMD4A, SASH1, SCARF2, SEC24D, SEC61A1, SELENON, SERPINH1, SETD7, SGMS2, SH3BP4, SH3PXD2A, SH3PXD2B, SHC1, SLC12A4, SLC39A7,
SLIT3, SMTN, SNX33, SNX9, SORBS3, SPARC, SPSB1, SSC5D, SYDE1, TAGLN, TANC1, TEAD1, THBS1, TIMP2, TJP1, TNS3, TPM4, TRAM2, TRIO, TSPAN9, TUBB6, VASN, VEGFC, YAP1, ZDHHC5
